MPO Gene-Phenotype Associations
Organism: Mus musculus (genes given as human orthologs)
Source: Harmonizome
observed phenotypes of transgenic mice collected from mouse phenotyping studies

FGFR3, MNT, PHC1 (small occipital bone; reduced size of the bone at the lower, posterior part of the skull (Mammalian Phenotype Ontology, MP_0004441))
GABRB3, MID1 (abnormal cerebellum vermis lobule ii morphology; The central lobule (lobules II/III) is a single structure in humans, but it is divided by the posterior superior fissure in rodents. (Mammalian Phenotype Ontology, MP_0009989))
CD40, FCGR2A (abnormal type ii hypersensitivity reaction; anomaly in the response caused by an Ag-Ab reaction; antibodies are directly or indirectly cytotoxic to antigens on cell surfaces or in connective tissues; most often involves IgG and IgM; complement activation is usually involved (Mammalian Phenotype Ontology, MP_0002532))
AKAP12, APOE, CKMT2, ELN, MUS81, RAF1 (increased cardiac stroke volume; increase in the volume of blood pushed into the aorta with each beat of the heart (Mammalian Phenotype Ontology, MP_0011951))
DCK, PTPN22 (abnormal effector memory cd8-positive, alpha-beta t cell number; any structural anomaly of a CD8-positive, alpha beta memory T cell with the phenotype CCR7-negative, CD127-positive, CD45RO-positive, and CD25-negative (Mammalian Phenotype Ontology, MP_0010849))
CACNA1F, NYX (absent visual evoked potential; absence of a characteristic electroencephalographic pattern recorded from the occipital area generated in response to retinal stimulation such as flashing lights or inverting a contrasting image; absence may indicate blindness (Mammalian Phenotype Ontology, MP_0010749))
GC, GCM2, IL6ST, PKD1, VDR, XDH (abnormal parathyroid gland physiology; any functional anomaly of this paired endocrine gland that normally produces parathyroid hormone (PTH) that regulates calcium and phosphorous metabolism (Mammalian Phenotype Ontology, MP_0003431))
HTT, RYR1 (susceptible to malignant hyperthermia; increased susceptibility to hyperthermia triggered by exposure to certain drugs used for general anesthesia, specifically the volatile anesthetic agents and the neuromuscular blocking agent, succinylcholine (Mammalian Phenotype Ontology, MP_0020214))
AIRE, CCR4, CLEC4E, CXCR2, IL34, LYST (decreased susceptibility to fungal infection; reduced likelihood that an organism will develop ill effects from infection by a yeast or mold, or from components of, or toxins produced by, these organisms (Mammalian Phenotype Ontology, MP_0005398))
IRF1, NLRP3 (increased circulating interleukin-13 level; increase in the amount in the blood of a cytokine synthesized by T-cells that produces proliferation, immunoglobulin isotype switching, and immunoglobulin production by immature B-cells, and appears to play a role in regulating inflammatory and immune responses (Mammalian Phenotype Ontology, MP_0008608))
FYN, ISLR2 (increased hippocampus pyramidal cell number; increased number of the multipolar projection neurons in the hippocampus pyramidal cell layer (Mammalian Phenotype Ontology, MP_0009970))
CAV1, PAX8, PTEN, TG, TPO (abnormal thyroid follicular cell morphology; any structural anomaly of the thyroxine-producing follicular cells derived from the thyroid diverticulum which evaginates from the endodermal epithelium of the embryonic pharyngeal floor (Mammalian Phenotype Ontology, MP_0004697))
MSX2 (absent cerebellum vermis lobule ix; missing triangular elevation on the vermis of the cerebellum (Mammalian Phenotype Ontology, MP_0000871))
EGR2 (abnormal abducens nerve morphology; any structural anomaly of the sixth cranial nerve, which originates in the abducens nucleus of the pons and sends motor fibers to the lateral rectus muscles of the eye (Mammalian Phenotype Ontology, MP_0001070))
MTERF4, TFB1M (absent optic disc; absence of the area in the retina where all of the axons of the ganglion cells exit the retina to form the optic nerve (Mammalian Phenotype Ontology, MP_0011389))
KIF7 (diaphragm muscle hyperplasia)
ASCL1, GBX2, PRKN, PHOX2A, PHOX2B (abnormal locus ceruleus morphology; any structural anomaly of a dense cluster of neurons within the dorsorostral pons; it is the major location of neurons that release norepinephrine throughout the brain, and is responsible for physiological responses to stress and panic (Mammalian Phenotype Ontology, MP_0003661))
FSHR, LGR4, ROS1 (small caput epididymis; decrease in the average size of the head of the epididymis (Mammalian Phenotype Ontology, MP_0009248))
ADAMTS20, EDN3, GLI3, KIT, KITLG, SOX10 (abnormal melanoblast morphology; any structural anomaly of a cell that originates from the neural crest and differentiates into a pigment cell (Mammalian Phenotype Ontology, MP_0009783))
FAM20A, KL (calcified pulmonary alveolus; pathologic deposition of calcium salts in the pulmonary alveoli (Mammalian Phenotype Ontology, MP_0010923))
LMNA (calcified aortic arch)
BHLHA15 (pancreatic acinar hyperplasia; overdevelopment or increased size of the secretory units of the exocrine pancreas, where fluid containing digestive enzymes is produced, usually due to an increased cell number (Mammalian Phenotype Ontology, MP_0009155))
FBN1, MMP14, TOMM5 (abnormal alveolar pore morphology; any structural anomaly of the openings in the alveolar septum that permit air flow between adjacent alveoli (Mammalian Phenotype Ontology, MP_0010904))
HOXD1, HOXD3 (absent odontoid process; absence of the large protuberance that projects upward from the cervical axis, around which the cervical atlas rotates (Mammalian Phenotype Ontology, MP_0010730))
MMP14 (absent alveolar pores; absence of the openings in the alveolar septum that permit air flow between adjacent alveoli (Mammalian Phenotype Ontology, MP_0010905))
CD40, FCGR2A (decreased susceptibility to type ii hypersensitivity reaction; less likelihood of or resistance to developing a response caused by an Ag-Ab reaction; antibodies are directly or indirectly cytotoxic to antigens on cell surfaces or in connective tissues; most often involves IgG and IgM; complement activation is usually involved (Mammalian Phenotype Ontology, MP_0005612))
BRCA1, KDM4B, PGR, PYGO2, STAT6 (decreased mammary gland epithelium proliferation; decrease in the expansion rate of the cells of the mammary gland epithelium by cell division (Mammalian Phenotype Ontology, MP_0010174))
FGFR3 (long ulna; Increased length of the ulna. (Human Phenotype Ontology, HP_0003988))
GINS4 (increased inner cell mass apoptosis; increased number of cells of the blastocyst that develop into the body of the embryo undergoing programmed cell death (Mammalian Phenotype Ontology, MP_0012743))
CLDN11, KIT, S1PR2, SLC26A4 (abnormal strial basal cell morphology; any structural anomaly in the polarized cells which are juxtaposed to fibrocytes in the underlying spiral ligament (Mammalian Phenotype Ontology, MP_0004365))
